Organism: Homo sapiens
Source: ChEA3 tissue library, muscle
Content: genes co-expressed with the factor in samples of this tissue

Co-expressed genes (300):
CHIAP2, OR2H1, PIWIL1, HHLA1, RP11-341D18.2, GOLGA8F, GOLGA8CP, RP1-274L7.4, TMPRSS3, NOS2P3, ZNF355P, HRG, TBC1D8B, RP11-626K17.5, REXO1L1P, SPATA31D5P, TMEM45A, CFAP54, ACTR3BP2, COL6A5, GNRHR2, GRAMD4P3, ADGRG4, LRTM3, CFAP65,
CYSLTR1, BLOC1S6, CSMD3, MORC4, EXD1, C4orf36, USH2A, GABRR3, FCRL4, VN2R3P, ASB3, TCP10L3, AC008132.13, PARP15, MAB21L3, AMER2, MC2R, MYT1L, FTO, TOPAZ1, ASTN2, MIPOL1, HTN1, ROCK1P1, MUC7,
CTD-2311M21.2, SCML4, DLGAP2, GP2, ODF2L, KLRD1, ORC4, RP4-791C19.1, MOBP, WDPCP, USP17L11, KPNA5, SULT1B1, GRIN2B, CNGB3, AC105342.1, HERC2P8, OR11A1, GABRG1, ZNF72BP, TMEM212, ABCC13, CCDC122, DCDC1, ZSCAN30,
NIBAN3, PCSK5, HERC2P5, HYDIN, SLC17A3, DYNAP, ANKRD36BP2, CDH7, LDHAL6CP, ZNF804B, KIAA1328, FOXD4L5, FRG2DP, GALNTL5, PPIAL4G, ANKRD20A3P, FSIP2, ST8SIA3, C18orf63, DNAH7, FAM228B, KYNU, RFX4, TCP11X2, SLCO1A2,
REDIC1, RP11-536C10.3, NME7, ANKRD31, GABRG3, GS1-54N10.1, ACBD7, MORC1, ABCA13, CFAP69, C13orf42, SLC19A4P, AC125634.1, SKINT1L, CLLU1, CCDC169, AL023806.1, ANKRD20A8P, CCDC125, BRS3, ARHGAP42P5, GRID2, LRRK1, RP11-241F15.3, RASEF,
ABHD12B, XRCC2, CFHR4, FRK, ZC3H11D, LPA, PCDHA4, SPC25, RP11-308D16.2, POU2AF1, FAM241A, ADAMTSL3, TDRD15, INTU, OFCC1, TAF1L, KSR2, GLIPR1L2, DSG4, POTEC, PLA2G4D, HTR2C, PACRGL, CYLC1, TMEM239,
ARMC3, SRD5A1, TENT5D, EYS, ZNF733P, RP11-169L17.3, GRM5, ZNF519, TBC1D32, RP11-331G2.6, GXYLT1P3, C1orf141, SLC9A4, PABPC1P13, UGT8, TTLL9, KCNV1, TCTN1, ACSM2B, AC009299.4, RP11-153M7.3, TRPC5, RP11-10O17.1, C8orf34, SLC27A5,
HCFC2P1, SCGB3A2, UNC80, OR4A14P, XKR9, GABRA1, BOD1L2, UMODL1, SULT1C5P, SSX6P, CFHR5, ADGRF1, SFT2D2, RAD51AP2, SLC15A5, STK33, CYB5R4, ADAM7, ZNF788P, SALL1P1, GRM4, GALR1, INO80C, ATP9B, PNPLA1,
EPPIN, AC008072.1, TESPA1, ATP10B, DCC, SPEF2, RP11-448K10.1, MTRFR, AC092646.1, GYG2P1, AC073065.3, OPRM1, ZDHHC15, OPHN1, HTN3, MGAT4D, FAM9B, RGSL1, AC008565.1, PIK3C2G, SLFN12L, ZNF471, RP11-1E11.2, WTIP, ADAM18,
TEX9, TBC1D29P, PRDM7, TRAPPC3L, ZKSCAN3, SERPINI2, ADH4, TCAF2, ZNF670-ZNF695, EFCAB6, RP11-1134I14.2, CA5A, CCDC30, GPR12, IYD, SPINK9, UGT2A1, TOGARAM2, SCD5, SLC7A9, IGFL4, RP11-749H20.3, MGAT4C, ACSM2A, HLA-DQA1,
GPRC6A, FAM221A, AOX3P, THAP12P5, GOLGA6L6, RP11-153I24.5, FBXO24, CDKL5, OR7D2, FAM135B, SVOPL, ATP5MGL, BAGE2, SFTPB, CUBNP1, RNASE9, AP002962.1, RP11-618I10.2, CT476828.21, CT476828.5, CALB1, NXNL2, C4BPB, GOLGA6L22, RGS13,
RAB6C-AS1, ADAM2, GK2, CYP46A1, NPB, RPAP2, CYP3A5, KMO, SSX3, FCRL5, ELAVL4, WHAMMP2, CYP7A1, CDC27P1, ANXA13, GSTO2, UTS2B, GABRG2, SLC14A2, IQCF3, C12orf76, NPFFR1, ADAD1, OTP, SHISA9

Transcription factor: ST18 (ST18 C2H2C-type zinc finger transcription factor)
